Organism: Drosophila melanogaster
Source: FlyEnrichr library GO Biological Process GeneRIF Predicted zscore
Set type: genes predicted for the term from their co-expression with genes already linked to it

Genes (98):
Acam achi Ack ana1 ATP7 bb8 bel betaTub85D C3G capu Cdlc2 CG10298 CG14740 CG33791 chb CLIP-190 Clk cmb cnn Cp110 CSN1a Cul3 CYLD Dap160 Duba
Erk7 exu fab1 fray garz gish Graf Hipk hmw Hrs Hsp60C Ide kat-60L1 kermit Klp59C Klp59D knon Lasp Lkb1 lobo lqf lqfR mbf1 Mbs MCPH1
mfrn mib2 mil Miro Mst77F mtsh orb2 PAPLA1 Pcyt2 Pen Pi4KIIalpha Pkd2 Prosalpha6T ProtB Prx4 raw Rhau RhoGAP18B RhoGEF3 Rip11 scaf Smurf sra Srpk79D Stam
Strip sw sws Synj Taz tio toc topi Trap1 twin Ube3a Ubi-p63E Ucp4C Usp47 Usp8 vig vis Vrp1 wash Wnk Xrp1 YME1L yuri

Gene set: sperm individualization (GO:0007291)
